# ectoderm anlage

Organism: Drosophila melanogaster
Source: Alliance of Genome Resources curated wild-type expression
Further genes annotated only to more specific terms: 429

Cells of the early embryo that will become the ectoderm following gastrulation (Campos-Ortega and Hartenstein, 1997). It remains at the surface of the embryo as the endodermal and mesodermal anlagen invaginate (Campos-Ortega and Hartenstein, 1997).

Genes expressed here (63):
- rho (rhomboid): (embryonic stage 5, RNA in situ); (embryonic stage 4, RNA in situ); 1 more
- noc (no ocelli): (embryonic stage 5, RNA in situ); (embryonic stage 4, RNA in situ); 1 more
- Lac (Lachesin): (embryonic stage 5, RNA in situ); (embryonic stage 6, RNA in situ); 1 more
- Calx (Na/Ca-exchange protein): (embryonic stage 6, RNA in situ); (embryonic stage 4, RNA in situ); 1 more
- chn (charlatan): (embryonic stage 6, RNA in situ); (embryonic stage 5, RNA in situ); 1 more
- l(1)sc (lethal of scute): (embryonic stage 4, RNA in situ); (embryonic stage 6, RNA in situ); 1 more
- rdx (roadkill): (embryonic stage 4, RNA in situ); (embryonic stage 6, RNA in situ); 1 more
- fz2 (frizzled 2): (embryonic stage 6, RNA in situ); (embryonic stage 4, RNA in situ); 1 more
- Nek2 (Nek2): (embryonic stage 5, RNA in situ); (embryonic stage 4, RNA in situ); 1 more
- S (Star): (embryonic stage 5, RNA in situ); (embryonic stage 6, RNA in situ); 1 more
- 18w (18 wheeler): (embryonic stage 6, RNA in situ); (embryonic stage 5, RNA in situ); 1 more
- pyr (pyramus): (embryonic stage 5, RNA in situ) PMID:15075295
- Pfrx (6-phosphofructo-2-kinase): (embryonic stage 6, RNA in situ); (embryonic stage 5, RNA in situ); 1 more
- CG5346 (uncharacterized protein): (embryonic stage 5, RNA in situ); (embryonic stage 4, RNA in situ); 1 more
- yellow-e3 (yellow-e3): (embryonic stage 6, RNA in situ); (embryonic stage 4, RNA in situ); 1 more
- gt (giant): (embryonic stage 5, RNA in situ); (embryonic stage 4, RNA in situ); 1 more
- hth (homothorax): (embryonic stage 6, RNA in situ); (embryonic stage 4, RNA in situ); 1 more
- Doc1 (Dorsocross1): (embryonic stage 6, RNA in situ); (embryonic stage 4, RNA in situ); 1 more
- Elba1 (Early boundary activity 1): (embryonic stage 4, RNA in situ); (embryonic stage 5, RNA in situ); 1 more
- vls (valois): (embryonic stage 4, RNA in situ); (embryonic stage 5, RNA in situ); 1 more
- Sodh1 (Sorbitol dehydrogenase 1): (embryonic stage 5, RNA in situ); (embryonic stage 4, RNA in situ); 1 more
- danr (distal antenna-related): (embryonic stage 5, RNA in situ); (embryonic stage 4, RNA in situ); 1 more
- chrb (charybde): (embryonic stage 4, RNA in situ); (embryonic stage 6, RNA in situ); 1 more
- InR (Insulin-like receptor): (embryonic stage 8, RNA in situ) PMID:17462750
- BNIP3 (BNIP3): (embryonic stage 6, RNA in situ); (embryonic stage 5, RNA in situ); 1 more
- Adar (Adenosine deaminase acting on RNA): (embryonic stage 7, RNA in situ) PMID:19720447; (embryonic stage 8, RNA in situ) PMID:19720447; 1 more
- drl (derailed): (embryonic stage 6, RNA in situ); (embryonic stage 4, RNA in situ); 1 more
- trn (tartan): (embryonic stage 5, RNA in situ); (embryonic stage 6, RNA in situ); 1 more
- Tom (Twin of m4): (embryonic stage 5, RNA in situ) PMID:11044604
- wg (wingless): (embryonic stage 4, RNA in situ); (embryonic stage 5, RNA in situ); 1 more
- Egfr (Epidermal growth factor receptor): (embryonic stage 6, RNA in situ); (embryonic stage 5, RNA in situ); 1 more
- E5 (E5): (embryonic stage 4, RNA in situ); (embryonic stage 6, RNA in situ); 1 more
- Toll-6 (Toll-6): (embryonic stage 6, RNA in situ); (embryonic stage 5, RNA in situ); 1 more
- shg (shotgun): (embryonic stage 6, RNA in situ); (embryonic stage 4, RNA in situ); 1 more
- Aatf (Apoptosis antagonizing transcription factor): (embryonic stage 6, RNA in situ); (embryonic stage 5, RNA in situ); 1 more
- dan (distal antenna): (embryonic stage 4, RNA in situ); (embryonic stage 6, RNA in situ); 1 more
- E2f1 (E2F transcription factor 1): (embryonic stage 4, RNA in situ); (embryonic stage 5, RNA in situ); 1 more
- RNaseX25 (Ribonuclease X25): (embryonic stage 4, RNA in situ); (embryonic stage 5, RNA in situ); 1 more
- Coop (Corepressor of Pangolin): (embryonic stage 4, RNA in situ); (embryonic stage 6, RNA in situ); 1 more
- CG12420 (uncharacterized protein): (embryonic stage 4, RNA in situ); (embryonic stage 6, RNA in situ); 1 more
- RanGAP (Ran GTPase activating protein): (embryonic stage 6, RNA in situ); (embryonic stage 4, RNA in situ); 1 more
- lama (lamina ancestor): (embryonic stage 5, RNA in situ); (embryonic stage 4, RNA in situ); 1 more
- ths (thisbe): (embryonic stage 5, in situ reporter) PMID:15075295; (embryonic stage 5, RNA in situ) PMID:15075295
- CenG1A (Centaurin gamma 1A): (embryonic stage 4, RNA in situ); (embryonic stage 6, RNA in situ); 1 more
- comm (commissureless): (embryonic stage 4, RNA in situ); (embryonic stage 6, RNA in situ); 1 more
- Gasp (gasp): (embryonic stage 4, RNA in situ); (embryonic stage 6, RNA in situ); 1 more
- CG3625 (uncharacterized protein): (embryonic stage 4, RNA in situ); (embryonic stage 6, RNA in situ); 1 more
- bwa (brain washing): (embryonic stage 4, RNA in situ); (embryonic stage 6, RNA in situ); 1 more
- nkd (naked cuticle): (embryonic stage 5, RNA in situ); (embryonic stage 6, RNA in situ); 1 more
- tmod (tropomodulin): (embryonic stage 4, RNA in situ); (embryonic stage 6, RNA in situ); 1 more
- TfIIFalpha (Transcription factor IIFalpha): (embryonic stage 6, RNA in situ); (embryonic stage 5, RNA in situ); 1 more
- Ance (Angiotensin converting enzyme): (embryonic stage 5, RNA in situ); (embryonic stage 4, RNA in situ); 1 more
- CG12708 (uncharacterized protein): (embryonic stage 6, RNA in situ); (embryonic stage 5, RNA in situ); 1 more
- aos (argos): (embryonic stage 6, RNA in situ); (embryonic stage 4, RNA in situ); 1 more
- eya (eyes absent): (embryonic stage 6, RNA in situ); (embryonic stage 4, RNA in situ); 1 more
- Esp (Epidermal stripes and patches): (embryonic stage 6, RNA in situ); (embryonic stage 5, RNA in situ); 1 more
- Sec61beta (Sec61 beta subunit): (embryonic stage 4, RNA in situ); (embryonic stage 6, RNA in situ); 1 more
- tld (tolloid): (embryonic stage 6, RNA in situ); (embryonic stage 5, RNA in situ); 1 more
- dbo (diablo): (embryonic stage 6, RNA in situ); (embryonic stage 4, RNA in situ); 1 more
- CG3764 (uncharacterized protein): (embryonic stage 4, RNA in situ); (embryonic stage 6, RNA in situ); 1 more
- pros (prospero): (embryonic stage 5, RNA in situ); (embryonic stage 4, RNA in situ); 1 more
- Elba2 (Early boundary activity 2): (embryonic stage 5, RNA in situ); (embryonic stage 4, RNA in situ); 1 more
- slp2 (sloppy paired 2): (embryonic stage 5, RNA in situ); (embryonic stage 6, RNA in situ); 1 more

Identifier: FBbt:00005427
Parent terms: is a developing embryonic structure; is a anlage
Child terms with annotated genes: mesectoderm anlage (61); ventral ectoderm anlage (237); dorsal ectoderm anlage (265); anterior ectoderm anlage (285); posterior ectoderm anlage (107)
